Organism: Homo sapiens
Source: Enrichr library Virus-Host PPI P-HIPSTer 2020
Set type: human proteins that interact, or are predicted to interact, with a virus or viral protein
Resource: http://phipster.org/

Genes (43):
B2M, TARS1, MPZL1, DIAPH1, BAG3, FN1, VARS1, TUBB, STAT3, EGFR, UBC, ATM, FASLG, BRCA1, GRB2, SUMO2, EZR, TTN, PSMD4, ELAVL1, SRPK2, ITGA4, UBD, EP300, ARRB2,
NPM1, MSN, VCAM1, SQSTM1, LILRB1, KIR3DS1, PFAS, CD8A, ARHGEF4, APP, LILRB2, ESR1, CD200R1, IFNG, SRC, STAT1, TRIM28, SUMO1

Gene set: Cowpox virus CPXV202 protein (gene: CPXV202 CDS)
